GO term: antigen processing and presentation of peptide antigen
Species: Macaca mulatta
Database: Gene Ontology annotations
Description: The process in which an antigen-presenting cell expresses peptide antigen in association with an MHC protein complex on its cell surface, including proteolysis and transport steps for the peptide antigen both prior to and following assembly with the MHC protein complex. The peptide antigen is typically, but not always, processed from an endogenous or exogenous protein.
Identifier: GO:0048002
Synonyms: antigen presentation, peptide antigen; peptide antigen processing and presentation
Parent terms: is a antigen processing and presentation
Child terms with annotated genes: antigen processing and presentation of peptide antigen via MHC class Ib (22); antigen processing and presentation of peptide antigen via MHC class I (34); antigen processing and presentation of exogenous peptide antigen (21); antigen processing and presentation of endogenous peptide antigen (29); antigen processing and presentation of peptide antigen via MHC class II (19); peptide antigen assembly with MHC protein complex (15); peptide antigen transport (1); peptide antigen stabilization (1)
Aspect: biological process
Evidence codes: IEA electronic annotation

Genes annotated directly (1):
- CTSS (cathepsin S): involved in, IEA

Further genes annotated to more specific terms (51):
MAMU-E LOC694135 Mamu-DPA1 LGMN CTSE LOC719702 PIKFYVE F7DKI0 MARCHF1 TAPBP MAMU-DOB AZGP1 LOC694076 A0A5F8ASX1 MAMU-DRB1 AP3B1 A0A5F8AGU7 H9H333 LOC694600 CALR MAMU-A3 MARCHF8 MAMU-DMA MAMU-DRA LNPEP
MAMU-DOA H9H2Y6 LOC694341 LOC100426197 LOC694372 LOC106995452 ERAP1 IFI30 MAMU-DPA LOC720132 CLEC4A LOC694466 MFSD6 TAP2 B2M ERAP2 A0A5F8AMA2 TAPBPL LOC114670534 A0A5F7Z919 IDE PSMB8 A0A5F8A6E2 LOC106998081 A0A5F8AH81
MAMU-F
